Therapeutic Target Database, successful target

Drugs by highest clinical status
Approved: Selpercatinib (inhibitor); Pralsetinib (inhibitor); Regorafenib (modulator); Vandetanib (inhibitor); Ponatinib (modulator); Romiplostim (inhibitor)
Phase 2/3: MGCD516 (inhibitor); MGCD516 (inhibitor)
Phase 1/2: CEP-32496 (inhibitor); TPX-0046
Phase 1: GSK3179106 (inhibitor); BOS172738; A400
Clinical trial: tamatinib (inhibitor)
Patented: Pyrazolo[3,4-d]pyrimidine derivative 8 (inhibitor); Dihydropyridine compound 4 (inhibitor); Pyrazolo[3,4-d]pyrimidine derivative 6 (inhibitor); Dihydropyridine compound 6 (inhibitor); Pyrazolo[3,4-d]pyrimidine derivative 7 (inhibitor); Pyrrolo-pyridinone derivative 3 (inhibitor); Pyrazolo[3,4-d]pyrimidine derivative 5 (inhibitor); Pyrrolo-pyrimidine derivative 6 (inhibitor); Pyrrolo-pyridinone derivative 4 (inhibitor); Benzo(b)carbazol-11-one compound 1 (inhibitor); Pyrrolo-pyrimidine derivative 2 (inhibitor); Dihydropyridine compound 1 (inhibitor); Quinazoline derivative 14 (inhibitor); Pyrrolo-pyrimidine derivative 3 (inhibitor); Dihydropyridine compound 2 (inhibitor); Pyrrolo-pyrimidine derivative 5 (inhibitor); Pyrrolo-pyrimidine derivative 4 (inhibitor); Pyrrolo-pyridinone derivative 2 (inhibitor); Dihydropyridine compound 5 (inhibitor); Pyrrolo-pyridinone derivative 1 (inhibitor); Dihydropyridine compound 3 (inhibitor); Quinazoline derivative 15 (inhibitor); Quinazoline derivative 16 (inhibitor); Carboxamide derivative 4 (inhibitor); Pyridine derivative 20 (inhibitor); Pyridine derivative 21 (inhibitor); Pyridine derivative 22 (inhibitor); Pyridine derivative 19 (inhibitor); Benzo(b)carbazol-11-one compound 2 (inhibitor); Pyridine derivative 18 (inhibitor)
Terminated: CEP-751 (inhibitor)
Investigative: GW-559768X (inhibitor); ITRI-305 (inhibitor); (Z)-5-Amino-3-(4-methoxybenzylidene)indolin-2-one (inhibitor); (E)-3-(4-hydroxybenzylidene)indolin-2-one (inhibitor); (Z)-3-((1H-pyrrol-2-yl)methylene)indolin-2-one (inhibitor); AST-487 (inhibitor); PMID21493067C1d (inhibitor); PMID21561767C8h (inhibitor); TG-100435 (inhibitor)

Function: Phosphorylates PTK2/FAK1. Regulates both cell death/survival balance and positional information. Required for the molecular mechanisms orchestration during intestine organogenesis; involved in the development of enteric nervous system and renal organogenesis during embryonic life, and promotes the formation of Peyer's patch-like structures, a major component of the gut-associated lymphoid tissue. Modulates cell adhesion via its cleavage by caspase in sympathetic neurons and mediates cell migration in an integrin (e. g. ITGB1 and ITGB3)-dependent manner. Involved in the development of the neural crest. Active in the absence of ligand, triggering apoptosis through a mechanism that requires receptor intracellular caspase cleavage. Acts as a dependence receptor; in the presence of the ligand GDNF in somatotrophs (within pituitary), promotes survival and down regulates growth hormone (GH) production, but triggers apoptosis in absence of GDNF. Regulates nociceptor survival and size. Triggers the differentiation of rapidly adapting (RA) mechanoreceptors. Mediator of several diseases such as neuroendocrine cancers; these diseases are characterized by aberrant integrins-regulated cell migration. Mediates, through interaction with GDF15-receptor GFRAL, GDF15-induced cell-signaling in the brainstem which induces inhibition of food-intake. Activates MAPK- and AKT-signaling pathways. Isoform 1 in complex with GFRAL induces higher activation of MAPK-signaling pathway than isoform 2 in complex with GFRAL. Receptor tyrosine-protein kinase involved in numerous cellular mechanisms including cell proliferation, neuronal navigation, cell migration, and cell differentiation upon binding with glial cell derived neurotrophic factor family ligands.
EC number: EC 2.7.10.1
Class: Kinase
Synonyms: RET51; RET receptor tyrosine kinase; RET mutant Y791F; RET mutant V804M; RET mutant V804L; RET mutant S891A; RET mutant M918T; RET mutant G691S; Proto-oncogene tyrosine-protein kinase receptor Ret; PTC; Cadherin family member 12; CDHR16; CDHF12; C-ret
Gene: RET
Target: Proto-oncogene c-Ret (RET)
